# RPS8

Organism: Homo sapiens
Source: miEAA, miRTarBase mature

microRNAs (10):
- hsa-miR-1303
- hsa-miR-92a-3p
- hsa-miR-181b-5p
- hsa-miR-181a-5p
- hsa-miR-324-3p
- hsa-miR-1250-5p
- hsa-miR-30e-5p
- hsa-miR-100-5p
- hsa-miR-10b-5p
- hsa-miR-3615
